positive regulation of sprouting angiogenesis
Sus scrofa, Gene Ontology annotations

Any process that activates or increases the frequency, rate or extent of sprouting angiogenesis.

Identifier: GO:1903672
Synonyms: up regulation of sprouting angiogenesis; up-regulation of sprouting angiogenesis; upregulation of sprouting angiogenesis
Parent terms: is a positive regulation of angiogenesis; is a regulation of sprouting angiogenesis
Regulates: positively regulates sprouting angiogenesis
Aspect: biological process
Evidence codes: IEA electronic annotation; ISS sequence or structural similarity

Genes annotated directly (2):
- FGF1 (fibroblast growth factor 1): involved in, IEA; ISS
- FUT1 (fucosyltransferase 1 (H blood group)): involved in, IEA; ISS

Genes annotated directly: involved in, IEA (10):
DLL1, TGM2, IL10, VEGFA, JMJD8, TNN, CLIC3, PKM, ITGA5, JAK1
